protein binding (part 12 of 61)
Homo sapiens, Gene Ontology annotations

Binding to a protein.

Identifier: GO:0005515
Synonyms: protein amino acid binding
Parent terms: is a binding
Child terms with annotated genes: SNARE binding (98); opsonin binding (21); complement binding (25); farnesylated protein binding (1); G-protein alpha-subunit binding (31); fibronectin binding (29); p53 binding (71); opsin binding (5); dystroglycan binding (12); signaling receptor binding (1356); calmodulin binding (123); lamin binding (17); profilin binding (12); beta-catenin binding (105); cytoskeletal protein binding (962); transcription factor binding (592); Wnt-protein binding (31); growth factor binding (128); enzyme binding (2112); protein domain specific binding (603); cytokine binding (142); clathrin binding (47); cyclin binding (32); hemoglobin binding (9); GTP-dependent protein binding (24); beta-2-microglobulin binding (11); kininogen binding (2); heat shock protein binding (133); translation initiation factor binding (33); G-protein beta-subunit binding (24); G-protein gamma-subunit binding (2); haptoglobin binding (2); ubiquitin-like protein binding (112); copper-dependent protein binding (2); GTPase activating protein binding (12); apolipoprotein binding (18); very-low-density lipoprotein particle binding (5); inhibin binding (4); nodal binding (6); co-receptor binding (13); histone binding (172); identical protein binding (2226); X11-like protein binding (1); ATP-dependent protein binding (7); SMC family protein binding (1); laminin binding (25); proteoglycan binding (40); angiostatin binding (4); phosphatidylinositol 3-kinase binding (27); insulin binding (5); insulin receptor substrate binding (13); transmembrane transporter binding (148); S100 protein binding (14); alpha-catenin binding (11); gamma-catenin binding (12); dynein light chain binding (9); dynein heavy chain binding (14); dynein intermediate chain binding (37); TRAIL binding (5); SMAD binding (79)
Aspect: molecular function
Further genes annotated only to more specific terms: 1014
Evidence codes: IDA direct assay; IMP mutant phenotype; IPI physical interaction; ISS sequence or structural similarity; TAS traceable author statement

Genes annotated directly, continued:
- HACD4: enables, IPI with CD79A PMID:32296183
- SLC7A3: enables, IPI with SLC10A1 PMID:32296183; IPI with TMEM237 PMID:32296183
- RPUSD4: enables, IPI with HINFP PMID:17577209; IPI with FOS PMID:32814053; IPI with GATM PMID:32814053; IPI with HSF1 PMID:32814053
- CES2 (carboxylesterase 2): enables, IPI with GRID2IP PMID:36115835; IPI with MPDZ PMID:36115835; IPI with DLG4 PMID:36115835; IPI with TJP1 PMID:36115835; 14 more
- MIB2: enables, IPI with TBK1 PMID:21903422
- SRCIN1: enables, IPI with BCAR1 (occurs in cytoplasm) PMID:14657239; IPI with SRC PMID:17525734; IPI with LITAF PMID:32814053
- TRIB3: enables, IPI with ATF4 PMID:12743605; IPI with DDIT3 PMID:15775988; IPI with BCL6 PMID:16147992; IPI with DDIT3 PMID:17872950; 78 more
- MED15: enables, IPI with SREBF1 PMID:16799563; IPI with SREBF2 PMID:16799563; IPI with TRIM11 PMID:16904669; IPI with HTT PMID:17500595; 7 more
- TACR2: enables, IPI with TAC1 PMID:12716968; IPI with TAC4, TAC4 PMID:12716968; IPI with UniProtKB:Q99N14 PMID:12716968; IPI with TAC3 PMID:12716968; 1 more
- CARMIL1: enables, IPI with TRIO PMID:19846667; IPI with MYO1E PMID:19846667
- ACTN3: enables, IPI with MYOZ1 PMID:11171996; IPI with MYPN PMID:11309420; IPI with UniProtKB:A2RRN7 PMID:32296183; IPI with CIMAP1B PMID:32296183; 40 more
- SPINK4: enables, IPI with SGTB PMID:32296183
- RABEP2 (rabaptin, RAB GTPase binding effector protein 2): enables, IPI with SDCCAG8 PMID:27224062; IPI with SDCCAG8 PMID:33961781
- MAPK1IP1L: enables, IPI with EWSR1 PMID:16189514; IPI with C1orf94 PMID:16189514; IPI with LENG8 PMID:19060904; IPI with EWSR1 PMID:21988832; 31 more
- PPP3R1: enables, IPI with PPIA, PPP3CA PMID:12218175; IPI with PPIA, PPP3CA PMID:12357034; IPI with RCAN1 PMID:12809556; IPI with MAP3K5 PMID:16648474; 21 more
- FAM124B (family with sequence similarity 124 member B): enables, IPI with MDFI PMID:16189514; IPI with MDFI PMID:19060904; IPI with MDFI PMID:19447967; IPI with CHD8 PMID:23285124; 66 more
- PRSS2: enables, IPI with SERPINA1 PMID:16192646
- BRAF (B-Raf proto-oncogene, serine/threonine kinase): enables, IPI with YWHAB PMID:12620389; IPI with YWHAZ PMID:15161933; IPI with SFN PMID:15778465; IPI with PRKCE PMID:16810323; 147 more
- KLK13: enables, IPI with SERPINA3 PMID:14687906; IPI with A2M PMID:14687906; IPI with SERPINF2 PMID:14687906
- ZHX1: enables, IPI with NFYA PMID:10571058; IPI with ZHX3 PMID:12659632; IPI with ZHX2 PMID:12741956; IPI with ATXN1 PMID:16713569; 7 more
- GPHRB: enables, IPI with WFS1 PMID:32814053
- ARMC1: enables, IPI with MTFR1L PMID:25416956; IPI with MTFR1L PMID:26871637; IPI with MTFR1L PMID:31515488; IPI with MTX1 PMID:31644573; 7 more
- GK2: enables, IPI with PLD6 PMID:28852571; IPI with GK PMID:33961781; IPI with GK PMID:40205054
- SUPV3L1: enables, IPI with BLM PMID:17961633; IPI with WRN PMID:17961633; IPI with PNPT1 PMID:19509288; IPI with LZTS2 PMID:25416956; 5 more
- QARS1: enables, IPI with RNF11 PMID:15231748; IPI with RNF11 PMID:21988832; IPI with RARS1 PMID:24656866; IPI with TLE5 PMID:25416956; 73 more
- DNAJB4: enables, IPI with UniProtKB:Q6ZPB5 PMID:21255413; IPI with RUVBL2 PMID:32296183; IPI with HTT PMID:32814053; IPI with ATXN1 PMID:32814053
- NOTUM: enables, IPI with ZNF655 PMID:32296183
- KRTAP10-8: enables, IPI with UniProtKB:A0A384ME25 PMID:25416956; IPI with SLC22A23 PMID:25416956; IPI with BMP7 PMID:25416956; IPI with APOL6 PMID:25416956; 473 more
- DYNC1I2: enables, IPI with DYNLT3 PMID:16189514; IPI with DYNLRB1 PMID:24986880; IPI with DYNLRB1 PMID:25416956; IPI with DYNLT3 PMID:31515488; 7 more
- SGSM3: enables, IPI with NF2 PMID:17509819; IPI with LEMD2 PMID:28514442; IPI with FMO3 PMID:32296183; IPI with LEMD2 PMID:33961781
- GGTLC1 (gamma-glutamyltransferase light chain 1): enables, IPI with GSTA1 PMID:28514442; IPI with GSTA1 PMID:33961781
- RBPMS: enables, IPI with PHF1 PMID:16189514; IPI with RBFOX2 PMID:16189514; IPI with CCNK PMID:16189514; IPI with OTX1 PMID:16189514; 269 more
- EXOC2: enables, IPI with SERGEF PMID:12459492; IPI with RALB PMID:19166349; IPI with EXOC1 PMID:19885391; IPI with UniProtKB:E1WAC8 PMID:20579884; 7 more
- AFP: enables, IPI with UniProtKB:Q99IB8-PRO_0000045596 PMID:26808496; IPI with GPC3 PMID:39822733
- TBC1D5: enables, IPI with GABARAPL2 PMID:16189514; IPI with AP2M1 PMID:16189514; IPI with ATXN1 PMID:16713569; IPI with VPS35 PMID:20923837; 34 more
- PDXDC2P: enables, IPI with ACVRL1 PMID:28514442; IPI with ACVRL1 PMID:33961781
- NBN (nibrin): enables, IPI with H2AX PMID:12419185; IPI with MRE11 (occurs in nucleus) PMID:12419185; IPI with SP100 PMID:12470659; IPI with MDC1 (occurs in chromatin) PMID:12607005; 32 more
- APOC1: enables, IPI with HIGD1C PMID:32296183; IPI with SIRPB1 PMID:32296183; IPI with MPC2 PMID:32296183; IPI with ATP5MJ PMID:32296183; 21 more
- PABPC1: enables, IPI with PAIP1 PMID:11051545; IPI with PAIP2 PMID:11172725; IPI with PAIP1 PMID:11997512; IPI with EIF4G1 PMID:12086624; 93 more
- CD300H: enables, IPI with TYROBP, HCST PMID:26221034
- MND1: enables, IPI with PSMC3IP PMID:16407260; IPI with PSMC3IP PMID:26496610; IPI with PSMC3IP PMID:28514442; IPI with PSMC3IP PMID:33961781; 2 more
- SAXO5: enables, IPI with CYSRT1 PMID:32296183; IPI with UniProtKB:Q3LI67 PMID:32296183; IPI with TEKT3 PMID:32296183; IPI with ARMC7 PMID:32296183; 1 more
- ABRAXAS2: enables, IPI with BRCC3 PMID:19615732; IPI with NUMA1 PMID:26195665; IPI with DCUN1D1 PMID:32296183; IPI with BRCC3 PMID:33961781; 15 more
- ZDHHC1: enables, IPI with STING1 PMID:25299331; IPI with CYSRT1 PMID:32296183; IPI with KRT34 PMID:32296183; IPI with NOTCH2NLC PMID:32296183; 12 more
- TCF4: enables, IPI with ASCL1 PMID:10903890; IPI with ID2 PMID:16549780; IPI with CTNNB1 (occurs in nucleus) PMID:17318191; IPI with UniProtKB:P26233 PMID:17875931; 288 more
- ELP5: enables, IPI with ATXN1 PMID:16713569; IPI with ELP6 PMID:22854966; IPI with ELP4 PMID:22854966; IPI with ATXN1 PMID:32814053; 2 more
- SIRT2: enables, IPI with CDC14B PMID:12697818; IPI with KAT2B PMID:12887892; IPI with HOXA10 PMID:15213244; IPI with NUDT21 PMID:17172643; 15 more
- TYW5 (tRNA-yW synthesizing protein 5): enables, IPI with POTEF PMID:28514442; IPI with POTEF PMID:33961781
- CDK13: enables, IPI with C1QBP PMID:16721827; IPI with CDC37 PMID:25036637; IPI with CCNK PMID:26748711; IPI with CCNK PMID:32707033; 3 more
- WARS1: enables, IPI with GAPDH PMID:15628863; IPI with CDH5 PMID:20010843; IPI with TERF1 PMID:21044950; IPI with PARP1, PRKDC PMID:22504299; 1 more
- TIMMDC1: enables, IPI with FATE1 PMID:25416956; IPI with FATE1 PMID:31515488; IPI with SCD PMID:32296183; IPI with STX6 PMID:32296183; 63 more
- ACTN2: enables, IPI with LDB3 PMID:10427098; IPI with UniProtKB:Q61824 PMID:10788519; IPI with KCNA5 PMID:10812072; IPI with PDLIM1 PMID:10861853; 111 more
- FOXO3: enables, IPI with AKT1 PMID:10102273; IPI with YWHAZ PMID:10102273; IPI with YWHAZ PMID:11864996; IPI with SIRT1 PMID:14976264; 41 more
- SLC34A2: enables, IPI with UniProtKB:A5PKU2 PMID:32296183; IPI with STRIT1 PMID:32296183; IPI with PLN PMID:32296183; IPI with PNLIPRP1 PMID:32296183; 14 more
- CHST14: enables, IPI with CFTR PMID:35156780
- ARL2BP: enables, IPI with ARL2 PMID:11847227; IPI with ARL3 PMID:11847227; IPI with ARL2 PMID:18234692; IPI with STAT3 PMID:18234692; 22 more
- C9orf43: enables, IPI with RABGAP1L PMID:25814554
- THOC1: enables, IPI with DDX39B PMID:15870275; IPI with THOC2 PMID:15870275; IPI with THOC5 PMID:19059247; IPI with THOC5 PMID:19165146; 25 more
- HDGFL2: enables, IPI with TERF2 PMID:21044950; IPI with IWS1 PMID:25689719; IPI with H2AX PMID:26721387; IPI with CBX1 PMID:26721387; 5 more
- FGF10 (fibroblast growth factor 10): enables, IPI with FGFR2 PMID:12591959; IPI with FGFR2 PMID:25241761; IPI with SREK1IP1 PMID:32296183; IPI with THAP1 PMID:32296183
- ZDHHC24: enables, IPI with TCF4 PMID:25416956; IPI with REL PMID:25416956; IPI with TNFSF14 PMID:32296183; IPI with AGR2 PMID:32296183; 15 more
- CCR3: enables, IPI with CCL11 PMID:23597562; IPI with RAMP1 (occurs in plasma membrane) PMID:39083597; IPI with RAMP2 (occurs in plasma membrane) PMID:39083597; IPI with RAMP3 (occurs in plasma membrane) PMID:39083597
- DMRTA1: enables, IPI with KIF1B PMID:32814053; IPI with WFS1 PMID:32814053; IPI with RNF11 PMID:32814053
- PYCARD: enables, IPI with MEFV PMID:11498534; IPI with NLRP3 (occurs in cytoplasm) PMID:11786556; IPI with NLRP12 PMID:12019269; IPI with PYDC1 PMID:12656673; 44 more
- GPNMB: enables, IPI with TAC1 PMID:12609765; IPI with EGFR PMID:26751287
- MLH1: enables, IPI with PMS1 PMID:11292842; IPI with PMS2 PMID:11292842; IPI with MLH3 PMID:11292842; IPI with EXO1 PMID:11427529; 146 more
- ABCB10: enables, IPI with C10orf88 PMID:25063848; IPI with FECH PMID:30765471; IPI with FECH PMID:36836934; IPI with MUL1 PMID:40105103
- LEO1: enables, IPI with CDC73 PMID:15923622; IPI with CDC73 PMID:16024656; IPI with PAF1 PMID:16024656; IPI with CTNNB1 PMID:16630820; 16 more
- CPEB3: enables, IPI with UniProtKB:P42232 PMID:20639532; IPI with TOB1 PMID:21336257; IPI with UniProtKB:P97571 PMID:22711986; IPI with IPO5 PMID:22730302; 1 more
- PLCD1: enables, IPI with HGS PMID:32296183; IPI with NTAQ1 PMID:32296183
- OTOS: enables, IPI with CYSRT1 PMID:32296183; IPI with VAC14 PMID:32296183; IPI with CCDC125 PMID:32296183
- ZDHHC15: enables, IPI with TUFM PMID:32296183; IPI with TSNARE1 PMID:32296183; IPI with TMEM120B PMID:32296183; IPI with SMIM1 PMID:32296183; 49 more
- FIGLA: enables, IPI with MYF5 PMID:32296183; IPI with MYOD1 PMID:32296183; IPI with MYOG PMID:32296183; IPI with TCF4 PMID:32296183; 6 more
- MAIP1: enables, IPI with SMDT1 PMID:27642048; IPI with AFG3L2 PMID:27642048; IPI with APOC1 PMID:32296183; IPI with APOC4 PMID:32296183; 1 more
- HIVEP1: enables, IPI with ATXN1 PMID:16713569; IPI with UTP4 PMID:19732766; IPI with UTP4 (occurs in nucleus) PMID:19732766; IPI with CACNA1A PMID:21078624; 1 more
- NISCH: enables, IPI with UniProtKB:P05714 PMID:23386062; IPI with RAB9A (occurs in endosome) PMID:23386062; IPI with UniProtKB:P61107 (occurs in endosome) PMID:23386062; IPI with RAB9A (occurs in endosome) PMID:29568061
- NRARP: enables, IPI with GTF2E1 PMID:32296183
- FASLG: enables, IPI with CASP8 (occurs in CD95 death-inducing signaling complex) PMID:12198154; IPI with FAS PMID:12887920; IPI with FADD PMID:12887920; IPI with CASP8 (occurs in CD95 death-inducing signaling complex) PMID:12887920; 49 more
- MED16: enables, IPI with MED14 PMID:24882805; IPI with MED24 PMID:24882805; IPI with MED25 PMID:24882805; IPI with MED23 PMID:24882805; 6 more
- TNFSF11: enables, IPI with TNFAIP6 PMID:18586671; IPI with TNFRSF11B PMID:22664871; IPI with TNFRSF11A PMID:22664871; IPI with TNFRSF11A PMID:23333834; 3 more
- TRIML2 (tripartite motif family like 2): enables, IPI with ZBTB33 PMID:26496610; IPI with CCDC92 PMID:28514442; IPI with BLOC1S2 PMID:28514442; IPI with ZBTB33 PMID:28514442; 50 more
- GJA5: enables, IPI with LEPROT PMID:32296183; IPI with PRAF2 PMID:32296183; IPI with LEPROTL1 PMID:32296183; IPI with ABHD16A PMID:32296183; 27 more
- SLTM: enables, IPI with MCC PMID:32296183
- CGRRF1: enables, IPI with CDIPT PMID:32296183; IPI with BET1 PMID:32296183; IPI with FFAR2 PMID:32296183; IPI with CYB5B PMID:32296183; 24 more
- GTF2I: enables, IPI with BTK PMID:19214191; IPI with BRCA1 (occurs in nucleus) PMID:21407215; IPI with AP2B1 PMID:24722188; IPI with DPY30 PMID:24722188; 6 more
- PRRT1: enables, IPI with MAL PMID:32296183
- LMO3: enables, IPI with LDB1 PMID:16189514; IPI with LDB1 PMID:20211142; IPI with SP4 PMID:25416956; IPI with IKZF1 PMID:25416956; 221 more
- AP2A1 (adaptor related protein complex 2 subunit alpha 1): enables, IPI with PICALM PMID:16262731; IPI with OCA2 PMID:19116314; IPI with ABCB11 PMID:22262466; IPI with ADAM10, AP2A2, AP2B1, AP2M1 PMID:23676497
- STAG2: enables, IPI with SMC3 (occurs in nucleus; occurs in cohesin complex) PMID:15737063; IPI with PDS5A (occurs in nucleus; occurs in cohesin complex) PMID:15855230; IPI with PDS5B (occurs in nucleus; occurs in cohesin complex) PMID:15855230; IPI with SMC3 (occurs in nucleus; occurs in cohesin complex) PMID:15855230; 58 more
- ACE2: enables, IPI with AGT PMID:10969042; IPI with KNG1 PMID:10969042; IPI with NTS PMID:10969042; IPI with AGT PMID:11815627; 189 more
- GBP4: enables, IPI with GBP1 PMID:21151871; IPI with GBP1 (occurs in vesicle) PMID:21151871; IPI with GBP2 PMID:21151871; IPI with GBP2 (occurs in perinuclear region of cytoplasm) PMID:21151871; 3 more
- SPATA8: enables, IPI with RBPMS PMID:21516116; IPI with PLSCR1 PMID:25416956; IPI with PSMA3 PMID:25416956; IPI with KRTAP10-7 PMID:25416956; 26 more
- CBX2: enables, IPI with MDFI PMID:16189514; IPI with MDFI PMID:19060904; IPI with KRTAP2-3 PMID:25416956; IPI with RBMY1A1 PMID:25416956; 21 more
- SOCS3: enables, IPI with MAP1S PMID:19027008; IPI with KIT PMID:24728074; IPI with GAB1 PMID:24728074; IPI with SNAI1 PMID:25203322; 7 more
- COPS2: enables, IPI with E2F3 PMID:17438371; IPI with NPM1 PMID:17438371; IPI with ERCC3 PMID:17438371; IPI with GTF2H2 PMID:17438371; 18 more
- PRMT1: enables, IPI with ILF3 PMID:10749851; IPI with DHX9 PMID:15084609; IPI with PRMT8 PMID:16051612; IPI with HNRNPR PMID:16169070; 46 more
- BEND5: enables, IPI with PRKAB2 PMID:24722188; IPI with EIF3D PMID:25416956; IPI with PRKAB2 PMID:25416956; IPI with BUD31 PMID:25416956; 17 more
- ADRB3: enables, IPI with ADRB2 PMID:15123695; IPI with RAMP2 (occurs in plasma membrane) PMID:39083597; IPI with RAMP3 (occurs in plasma membrane) PMID:39083597
- ACOX2: enables, IPI with STRN3 PMID:28514442; IPI with DYNLT1 PMID:32296183; IPI with STRN3 PMID:33961781
- TERF2IP (TERF2 interacting protein): enables, IPI with ERCC4 PMID:14690602; IPI with TINF2 PMID:15181449; IPI with XRCC6 PMID:15383534; IPI with TERF2 PMID:15383534; 82 more
- DUSP19: enables, IPI with ALAS1 PMID:21516116; IPI with ALAS1 PMID:25416956; IPI with ALAS1 PMID:28514442; IPI with ACTB PMID:28514442; 3 more
- VPS41: enables, IPI with VIPAS39 PMID:19109425; IPI with ARL8B PMID:21802320; IPI with VPS18 PMID:23901104; IPI with VPS33B PMID:23918659; 19 more
- BDP1: enables, IPI with ZBTB43 PMID:16542149
- PCSK2: enables, IPI with BOD1 PMID:32814053; IPI with SCG5 PMID:7913882
- S100A16: enables, IPI with S100A14 PMID:16189514; IPI with S100A14 PMID:25416956; IPI with S100A14 PMID:32296183
- RNF8: enables, IPI with CEP44 PMID:16189514; IPI with MDC1 PMID:18001824; IPI with MDC1 (occurs in chromatin) PMID:18001824; IPI with MDC1 (occurs in chromatin) PMID:18001825; 71 more
- WDR77: enables, IPI with PRMT5 PMID:11756452; IPI with UniProtKB:Q8BUV6 PMID:16087681; IPI with APEX1 PMID:19188445; IPI with PRMT5 PMID:20951943; 16 more
- H3C13: enables, IPI with LMNA PMID:20580717; IPI with BPTF PMID:21596426; IPI with CHAF1A PMID:23075851; IPI with DAXX PMID:23075851; 18 more
- RNF175: enables, IPI with KRTAP10-7 PMID:25416956
- CETN3: enables, IPI with MCM3AP, CETN2, PCID2, ENY2 PMID:23591820; IPI with SGSM1 PMID:25416956; IPI with POC5 PMID:25416956; IPI with POC5 PMID:26638075; 19 more
- PRIM2: enables, IPI with RPA2 PMID:20643958; IPI with PRIM1 PMID:28514442; IPI with PRIM1 PMID:32296183; IPI with RECK PMID:32296183; 2 more
- OAS3: enables, IPI with EIF6 PMID:21903422; IPI with IFRD2 PMID:21903422; IPI with DHX30 PMID:21903422; IPI with MAVS PMID:21903422; 1 more
- ZNF396: enables, IPI with ZNF24 PMID:28514442; IPI with SCAND1 PMID:28514442; IPI with ZNF24 PMID:32296183; IPI with CDKN2D PMID:32296183; 5 more
- TSLIG3B: enables, IPI with RTRAF (occurs in nucleus) PMID:24608264; IPI with TSLIG3A PMID:28040436; IPI with RTRAF (occurs in nucleus) PMID:30021884
- BMF: enables, IPI with UniProtKB:Q9D0M5 PMID:11546872; IPI with REL PMID:25416956; IPI with BCL2L1 PMID:25416956; IPI with BCL2L2 PMID:25416956; 25 more
- MYH2: enables, IPI with GCSAM PMID:17823310
- ETNK1 (ethanolamine kinase 1): enables, IPI with UBQLN1 PMID:25416956; IPI with SGTA PMID:32296183; IPI with CAMLG PMID:32296183; IPI with SLC51B PMID:32296183; 2 more
- TRPC4AP: enables, IPI with PPP1CA PMID:19389623; IPI with MYC PMID:20551172
- GPR34: enables, IPI with RAMP2 (occurs in plasma membrane) PMID:39083597; IPI with RAMP3 (occurs in plasma membrane) PMID:39083597
- CDR2: enables, IPI with MORF4L2 (occurs in nucleus) PMID:11988016; IPI with EIF4E2 PMID:25416956; IPI with TTR PMID:25416956; IPI with COX5B PMID:25416956; 105 more
- LGALS8: enables, IPI with CALCOCO2 PMID:16189514; IPI with TGIF1 PMID:18511908; IPI with PDPN PMID:19268462; IPI with CALCOCO2 PMID:22246324; 24 more
- CCDC66: enables, IPI with CEP104 PMID:26638075; IPI with CEP290 PMID:28235840; IPI with PCM1 PMID:28235840; IPI with CEP104 PMID:32453716; 11 more
- DDC: enables, IPI with AR PMID:12864730; IPI with PARK7 PMID:19703902
- CCDC14: enables, IPI with CEP63 PMID:17043677; IPI with MAGEA11 PMID:25416956; IPI with PEX5 PMID:25416956; IPI with PCM1 PMID:26297806; 15 more
- HACL1: enables, IPI with ZMYND19 PMID:16189514; IPI with MAGEB6 PMID:25416956; IPI with ZMYND19 PMID:25416956; IPI with ZMYND19 PMID:32296183; 1 more
- R3HCC1L: enables, IPI with DNAAF19 PMID:25416956
- RPS16: enables, IPI with LRRK2 PMID:24725412; IPI with RPS19 (occurs in nucleus) PMID:30021884; IPI with LRRK2 PMID:31046837; IPI with RPS19 (occurs in nucleus) PMID:33961781; 1 more
- ABTB2: enables, IPI with YWHAE PMID:36931259
- RCN1: enables, IPI with ATXN1 PMID:16713569; IPI with LIMK2 PMID:25852190; IPI with HTRA2 PMID:31617661; IPI with CETN3 PMID:32296183; 40 more
- NPTN: enables, IPI with ATP2B1 PMID:30190470; IPI with CYSRT1 PMID:32296183; IPI with HTT PMID:32814053
- SEC23IP: enables, IPI with SSC5D PMID:25416956; IPI with IFT25 PMID:25416956; IPI with TRIM32 PMID:27173435; IPI with SSC5D PMID:32296183; 4 more
- ASPH: enables, IPI with ITPR3 PMID:21062895; IPI with STIM1 PMID:22586105; IPI with ORAI1 PMID:22586105; IPI with GET3 PMID:25416956; 65 more
- PRKCI: enables, IPI with PARD6A PMID:11257119; IPI with CDC42 PMID:11260256; IPI with RAC1 PMID:11260256; IPI with PRKCZ PMID:11260256; 56 more
- TIGIT: enables, IPI with PVR PMID:19011627; IPI with NECTIN2 PMID:19011627; IPI with NECTIN3 PMID:19011627; IPI with PVR PMID:21982860; 13 more
- NMT1: enables, IPI with ACBD6 PMID:26621918; IPI with ACBD6 PMID:32296183; IPI with ACBD6 PMID:33961781; IPI with ACBD6 PMID:40205054
- ARIH2: enables, IPI with UBE2L3 PMID:16118314; IPI with TP53 PMID:16169070; IPI with UBE2L3 PMID:16169070; IPI with BUB1 PMID:16189514; 26 more
- TRIM48 (tripartite motif containing 48): enables, IPI with NME7 PMID:32296183
- SULT1A3: enables, IPI with SULT4A1 PMID:32152050
- CEP131: enables, IPI with CEP290 PMID:22797915; IPI with PCNT PMID:22797915; IPI with DCTN1 PMID:22797915; IPI with MAP1LC3B PMID:24089205; 16 more
- TRIB1: enables, IPI with STK40 PMID:25852190; IPI with CEBPA PMID:26455797; IPI with STK40 PMID:28514442; IPI with STK40 PMID:32707033; 1 more
- RND1: enables, IPI with GRB7 PMID:10664463; IPI with PLXNB1 PMID:12730235; IPI with PLXNB1 PMID:14732713; IPI with PLXNB1 PMID:25531777; 4 more
- SHISA3: enables, IPI with PNMA1 PMID:25416956; IPI with CLDN11 PMID:32296183; IPI with MAL PMID:32296183; IPI with UniProtKB:Q6FHY5 PMID:32296183; 3 more
- LSM2: enables, IPI with LSM8 PMID:14667819; IPI with SNRPE PMID:14667819; IPI with LSM3 PMID:14667819; IPI with SNRPD2 PMID:14667819; 63 more
- MIA3: enables, IPI with ITGAX PMID:17726152; IPI with COL7A1 PMID:19269366; IPI with MIA2 PMID:21525241; IPI with MIA2 PMID:25202031; 17 more
- TRPS1: enables, IPI with RNF4 PMID:12885770; IPI with IKZF4 PMID:15491138; IPI with GLI3 PMID:19389374; IPI with UniProtKB:Q9Q2G4 PMID:22190034
- RHBDL2: enables, IPI with TMBIM6 PMID:32296183; IPI with SLC35B4 PMID:32296183
- MPC2: enables, IPI with MPC1 (occurs in mitochondrion) PMID:31145700; IPI with TIMM17B PMID:32296183; IPI with APOC1 PMID:32296183; IPI with SNX1 PMID:32296183; 17 more
- TANK: enables, IPI with TRAF3 (occurs in nucleus) PMID:12005438; IPI with TRAF2 PMID:14743216; IPI with TRAF3 (occurs in nucleus) PMID:14743216; IPI with TBK1 PMID:14743216; 46 more
- TPP2: enables, IPI with POLB PMID:25416956; IPI with EHHADH PMID:25416956; IPI with PPP1R16A PMID:25416956; IPI with POLB PMID:25910212; 3 more
- GAPDH: enables, IPI with PRKCI PMID:11724794; IPI with WARS1 PMID:15628863; IPI with RPA2 PMID:16169070; IPI with EGFR PMID:16799092; 38 more
- AP1G1: enables, IPI with RABEP1 PMID:12505986; IPI with CLN3 PMID:15598649; IPI with TYR PMID:16162817; IPI with OCA2 PMID:19116314; 11 more
- NDUFA7: enables, IPI with LMO1 PMID:32296183; IPI with TTPA PMID:32296183; IPI with RTP2 PMID:32296183; IPI with NDUFAF2 PMID:33961781; 1 more
- ZFPM2: enables, IPI with UniProtKB:P56546 PMID:10438528; IPI with GATA3 PMID:19723756; IPI with GATA2 PMID:20705609; IPI with GATA4 PMID:21220346; 5 more
- ITGB2: enables, IPI with JAM3 PMID:12208882; IPI with CD81 PMID:12796480; IPI with CD226 PMID:16831868; IPI with RDX PMID:17321526; 26 more
- PUF60: enables, IPI with PPP1R16A PMID:16169070; IPI with U2AF2 PMID:16189514; IPI with BORCS5 PMID:16189514; IPI with SAP30BP PMID:16189514; 47 more
- FAM171A1: enables, IPI with ADAM10, NSG1, OAZ1 PMID:30312582; IPI with RASSF10 PMID:32296183
- ANKMY2: enables, IPI with TINF2 PMID:21044950
- ZSCAN9: enables, IPI with ZNF446 PMID:16189514; IPI with ZNF446 PMID:20211142; IPI with SRPK2 PMID:25416956; IPI with MAGEH1 PMID:25416956; 29 more
- TSPAN6 (tetraspanin 6): enables, IPI with MAVS PMID:22908223; IPI with STING1 PMID:22908223; IPI with IFIH1 PMID:22908223; IPI with PLAAT4 PMID:22908223
- CHD9: enables, IPI with PPARA PMID:16554032
- PTGS1: enables, IPI with NMU PMID:32814053; IPI with PTTG1IP PMID:32814053; IPI with RFFL PMID:32814053; IPI with ARFGAP3 PMID:32814053
- H3-5: enables, IPI with NASP PMID:25416956; IPI with NASP PMID:32296183; IPI with FBLIM1 PMID:32296183; IPI with DNAJC9 PMID:32296183; 20 more
- SSC5D: enables, IPI with NUP62 PMID:25416956; IPI with TRAF1 PMID:25416956; IPI with MED21 PMID:25416956; IPI with NECAB2 PMID:25416956; 18 more
- PIAS4: enables, IPI with TP53 PMID:11388671; IPI with TADA3 PMID:15383276; IPI with HTT PMID:15383276; IPI with SUMO2 PMID:15383276; 53 more
- ITGA2B: enables, IPI with ITGB3 PMID:14681217; IPI with ITGB3 PMID:15378069; IPI with ITGB3 PMID:19279667; IPI with ITGB3 PMID:19805198; 9 more
- NAP1L2: enables, IPI with UniProtKB:Q9WMX2-PRO_0000037551 PMID:18985028; IPI with SH3BP5 PMID:32296183; IPI with KLHL2 PMID:32296183; IPI with NAP1L1 PMID:32296183; 12 more
- PELP1 (proline, glutamate and leucine rich protein 1): enables, IPI with SUMO2 PMID:16169070; IPI with BCAS3 PMID:17505058; IPI with NFKB1 PMID:20195357; IPI with KDM1A PMID:20448663; 17 more
- LY6G6C: enables, IPI with ARLN PMID:32296183; IPI with TMEM203 PMID:32296183; IPI with YIPF6 PMID:32296183; IPI with SLC41A2 PMID:32296183; 3 more
- TRIM41: enables, IPI with ZNF263 PMID:16189514; IPI with ZNF473 PMID:16189514; IPI with ZBTB8A PMID:16189514; IPI with UniProtKB:P68403-2 PMID:17893151; 160 more
- TNRC6C: enables, IPI with AGO4 PMID:19383768; IPI with AGO2 PMID:19383768; IPI with AGO1 PMID:19383768; IPI with PABPC1 PMID:19716330; 32 more
- B3GNT2: enables, IPI with B3GNT8 PMID:18826941; IPI with B3GNT8 PMID:33961781
- CALCRL: enables, IPI with RAMP1 (occurs in cytoplasm; occurs in plasma membrane) PMID:16293613; IPI with RAMP1 PMID:20596610; IPI with RAMP2 PMID:20596610; IPI with RAMP1 (occurs in cytoplasm; occurs in plasma membrane) PMID:20826335; 9 more
- PKLR: enables, IPI with CPNE7 PMID:32296183
- XTBD1: enables, IPI with XRN2 PMID:26496610; IPI with XRN2 PMID:26779609; IPI with AGR2 PMID:32296183; IPI with UniProtKB:P78358 PMID:32296183; 4 more
- F12: enables, IPI with UniProtKB:Q95V94 PMID:12011093; IPI with UniProtKB:A7BJ45 PMID:17645545; IPI with UniProtKB:A7BJ46 PMID:17645545; IPI with UniProtKB:Q95V94 PMID:17645545; 5 more
- ZUP1: enables, IPI with UniProtKB:Q8WVC2 PMID:25416956; IPI with MMP14 PMID:32296183; IPI with ARHGAP45 PMID:32296183
- POLD4: enables, IPI with POLD1 (occurs in delta DNA polymerase complex) PMID:12403614; IPI with WRNIP1 PMID:15670210; IPI with PCNA PMID:16510448; IPI with POLD1 (occurs in delta DNA polymerase complex) PMID:16510448; 7 more
- ZNF425: enables, IPI with KRTAP10-7 PMID:25416956
- BMPR1B: enables, IPI with AMHR2 PMID:10854429; IPI with IGSF1 PMID:11266516; IPI with SNX2 PMID:11279102; IPI with AMHR2 PMID:11549681; 9 more
- GDE1: enables, IPI with CXorf58 PMID:28514442; IPI with SLC10A1 PMID:32296183; IPI with CXorf58 PMID:33961781
- UFD1: enables, IPI with NPLOC4 PMID:11574150; IPI with AMFR PMID:17681147; IPI with VCP PMID:18775313; IPI with NPLOC4 PMID:18775313; 11 more
- COX17: enables, IPI with KATNAL1 PMID:16189514; IPI with SCO1 PMID:18458339; IPI with CHCHD4 PMID:19182799; IPI with KATNAL1 PMID:25416956; 3 more
- DUSP8: enables, IPI with MAPK8 PMID:21900206; IPI with MAPK8 PMID:27880917; IPI with MAPK8 PMID:33961781
- IRS4: enables, IPI with CRK PMID:11316748; IPI with EGFR PMID:16273093; IPI with MAP1LC3A PMID:20562859; IPI with YWHAE PMID:25036637; 4 more
- ERCC4: enables, IPI with FANCA PMID:12571280; IPI with SPTAN1 PMID:12571280; IPI with TERF2 PMID:14690602; IPI with TERF2IP PMID:14690602; 17 more
- MALL: enables, IPI with CAV2 PMID:11294831; IPI with CAV1 PMID:11294831; IPI with MSR1 PMID:25416956; IPI with LDLRAD1 PMID:25416956; 67 more
- ALG8: enables, IPI with CREB3 PMID:25910212; IPI with CYB5R3 PMID:32296183; IPI with CLRN1 PMID:32296183; IPI with BIK PMID:32296183; 6 more
- SPATA31A7: enables, IPI with ODAM PMID:32296183; IPI with UniProtKB:P81534 PMID:32296183
- ZFP3: enables, IPI with YJU2B PMID:32296183
- PRKCB: enables, IPI with PHLPP1 PMID:18162466; IPI with PHLPP2 PMID:18162466; IPI with KDM1A PMID:20228790; IPI with TINF2 PMID:21044950; 5 more
- GSTM2: enables, IPI with UniProtKB:P19712-PRO_0000038050 PMID:24965446; IPI with GSTM5 PMID:28514442; IPI with GSTM5 PMID:32296183; IPI with GSTM5 PMID:33961781
- HSF2: enables, IPI with BAG4 PMID:25036637; IPI with BAG2 PMID:25036637; IPI with HSPA2 PMID:25036637; IPI with HSF1 PMID:25036637; 31 more
- IRF6: enables, IPI with SERPINB5 PMID:16049006; IPI with IRF8 PMID:21903422
- SETD4: enables, IPI with CIAO2A PMID:32296183
- PTGFR (prostaglandin F receptor): enables, IPI with RAMP1 (occurs in plasma membrane) PMID:39083597; IPI with RAMP2 (occurs in plasma membrane) PMID:39083597; IPI with RAMP3 (occurs in plasma membrane) PMID:39083597
- TNFRSF21: enables, IPI with NGFR PMID:23559013; IPI with SGTA PMID:32296183; IPI with APP PMID:35922511; IPI with PI16 PMID:35922511
- AFG2A: enables, IPI with AFG2B PMID:33961781; IPI with AIRIM PMID:35354024; IPI with AFG2B PMID:38554706; IPI with AFG2B PMID:40205054
- KPNA5: enables, IPI with CDKN1B PMID:15057270; IPI with AICDA PMID:19412186; IPI with XPO1 PMID:22022502; IPI with UniProtKB:Q8BK64 PMID:22022502; 26 more
- EXD3: enables, IPI with DAZAP2 PMID:16189514; IPI with DAZAP2 PMID:19060904
- HNRNPH3: enables, IPI with HNRNPA1 (occurs in nucleus) PMID:22365833; IPI with HNRNPA1 (occurs in nucleus) PMID:22446626; IPI with PHF6 PMID:22720776; IPI with HNRNPA1 (occurs in nucleus) PMID:26496610; 3 more
- BLZF1: enables, IPI with ZNF410 PMID:20211142; IPI with GORASP2 PMID:21988832; IPI with PRKAB2 PMID:24722188; IPI with UniProtKB:A0A384ME25 PMID:25416956; 137 more
- ZEB1: enables, IPI with SMARCA4 PMID:20418909
- NCLN: enables, IPI with NOMO2 PMID:17261586; IPI with NOMO2 PMID:20538592; IPI with UniProtKB:Q6DGL7 PMID:20538592; IPI with TMEM147 PMID:20538592; 7 more
- RASGRP3: enables, IPI with DYNLL2 PMID:25416956; IPI with GET1 PMID:32296183; IPI with HSD17B11 PMID:32296183
- MR1: enables, IPI with B2M PMID:23051753; IPI with FATE1 PMID:25416956; IPI with B2M PMID:27043408; IPI with CDS2 PMID:32296183; 6 more
- NR0B1: enables, IPI with PGR PMID:12771131; IPI with ESR1 PMID:16709599; IPI with NR5A1 PMID:16709599; IPI with RORA PMID:16713569; 7 more
- SMIM3: enables, IPI with BSCL2 PMID:16189514; IPI with MAL PMID:25416956; IPI with ATP6V0C PMID:25416956; IPI with EMP1 PMID:25416956; 53 more
- MANF: enables, IPI with RTN1 PMID:25543119; IPI with BCL2L15 PMID:28514442; IPI with BCL2L15 PMID:33961781
- CLCN1 (chloride voltage-gated channel 1): enables, IPI with FAM9B PMID:25416956; IPI with APPBP2 PMID:25416956; IPI with APPBP2 PMID:32296183; IPI with PRDM5 PMID:32296183; 1 more
- FAIM: enables, IPI with SPRY2 PMID:25416956; IPI with ZNF16 PMID:32296183; IPI with INCA1 PMID:32296183; IPI with CDR2L PMID:32296183; 5 more
- SLC12A6: enables, IPI with STK39 PMID:24655550; IPI with STK39 PMID:40355756
- EYA4: enables, IPI with UniProtKB:Q62233 PMID:19606496
- FERMT2: enables, IPI with TCF4 PMID:22699938; IPI with CTNNB1 PMID:22699938; IPI with ILK PMID:25160619
- GTF2B: enables, IPI with EP300 PMID:10330164; IPI with UniProtKB:P46077 PMID:10449590; IPI with TBP PMID:10619841; IPI with UniProtKB:P48281 PMID:12529369; 65 more
- PACS1: enables, IPI with UniProtKB:P03406 PMID:10707087; IPI with IGF2R PMID:16977309; IPI with CSNK2B PMID:16977309; IPI with GGA3 PMID:16977309; 9 more
- EPHA2: enables, IPI with PTK2 PMID:10655584; IPI with PTPN11 PMID:10655584; IPI with EFNA1 PMID:15777695; IPI with CTNNB1 PMID:18948590; 26 more
- ITIH2: enables, IPI with AMBP PMID:16873769; IPI with AMBP PMID:20463016
- GGA3: enables, IPI with IGF2R PMID:11387475; IPI with M6PR PMID:11387475; IPI with RABEP1 PMID:12505986; IPI with GGA2 (occurs in trans-Golgi network) PMID:14638859; 23 more
- PRKACG (protein kinase cAMP-activated catalytic subunit gamma): enables, IPI with APP PMID:32814053
- FKBP10: enables, IPI with SPRED1 PMID:32814053
- OIP5: enables, IPI with RAF1 PMID:12620389; IPI with MIS18BP1 PMID:17199038; IPI with MIS18A (occurs in chromatin) PMID:17199038; IPI with MIS18A (occurs in chromatin) PMID:21516116; 156 more
- PPARD: enables, IPI with NR1H2 PMID:15722453; IPI with NR1H3 PMID:15722453; IPI with KDM1A PMID:23455924; IPI with KRTAP10-7 PMID:25416956; 5 more
- RNF135: enables, IPI with RIGI PMID:19017631; IPI with GOLGA2 PMID:25416956; IPI with CTNNAL1 PMID:25416956; IPI with HSF2BP PMID:32296183; 6 more
- NEFM: enables, IPI with JUN PMID:20195357; IPI with RB1 PMID:20195357; IPI with SMAD2 PMID:20195357; IPI with JUN PMID:25609649; 10 more
- STXBP2: enables, IPI with STX11 PMID:19804848; IPI with STX11 PMID:19884660; IPI with STX11 PMID:33961781; IPI with STX11 PMID:40205054
- TMEM183A: enables, IPI with IFIT3 PMID:25416956; IPI with IFIT3 PMID:30833792; IPI with IFIT3 PMID:32296183
- ZNF462: enables, IPI with EHMT2 PMID:27705803; IPI with EHMT2 PMID:32296183; IPI with EHMT2 PMID:33961781
- PSMD7: enables, IPI with PSMD14 PMID:19615732; IPI with UniProtKB:Q0PF16 PMID:22078707; IPI with PSMD14 PMID:25416956; IPI with HTT PMID:25959826; 6 more
- GIG44: enables, IPI with RBPMS PMID:25416956; IPI with WFS1 PMID:32814053; IPI with CTSD PMID:32814053; IPI with GRN PMID:32814053; 1 more
